Organism: Escherichia coli K-12
Source: Gene Ontology annotations
Aspect: biological process
Evidence codes: EXP inferred from experiment; IBA biological aspect of ancestor; IDA direct assay; IEA electronic annotation; IEP expression pattern; IGI genetic interaction; IMP mutant phenotype; ISS sequence or structural similarity; NAS non-traceable author statement; RCA reviewed computational analysis

Genes annotated directly (85):
- pspF (DNA-binding transcriptional dual regulator PspF): involved in, IDA PMID:29906279; IEA
- matA (DNA-binding transcriptional dual regulator MatA): involved in, IDA PMID:26635367; IEA
- higA (antitoxin/DNA-binding transcriptional repressor HigA): involved in, NAS PMID:27601326; IEA
- gadW (DNA-binding transcriptional dual regulator GadW): acts upstream of or within, IMP PMID:12446650 | involved in, IEA; IBA
- rcsB (DNA-binding transcriptional activator RcsB): involved in, IDA PMID:20189963; IDA PMID:26635367; IEA; IBA
- H-NS: involved in, NAS PMID:10778755; IEA
- metR (DNA-binding transcriptional dual regulator MetR): acts upstream of or within, IMP PMID:9767577 | involved in, IEA; IBA
- fnr (DNA-binding transcriptional dual regulator FNR): acts upstream of or within, IEP PMID:12754220 | involved in, IEA
- kdpE (DNA-binding transcriptional dual regulator KdpE): acts upstream of or within, IMP PMID:1532387 | involved in, IEA; IBA
- gutM (DNA-binding transcriptional activator GutM): acts upstream of or within, IMP PMID:3062173
- cusR (DNA-binding transcriptional activator CusR): acts upstream of or within, IMP PMID:11004187 | involved in, IEA; IBA
- rnlB (antitoxin RnlB): involved in, NAS PMID:20980243
- yafN (antitoxin YafN): acts upstream of or within, IMP PMID:19943910 | involved in, NAS PMID:19837801; IBA
- basR (DNA-binding transcriptional dual regulator BasR): acts upstream of or within, IMP PMID:16428424 | involved in, IEA; IBA
- higB (ribosome-dependent mRNA interferase toxin HigB): involved in, NAS PMID:27601326
- uhpA (DNA-binding transcriptional activator UhpA): acts upstream of or within, IMP PMID:7596290 | involved in, IEA; IBA
- nanR (DNA-binding transcriptional dual regulator NanR): acts upstream of or within, EXP PMID:12897000 | involved in, IEA; IBA
- narL (DNA-binding transcriptional dual regulator NarL): acts upstream of or within, IMP PMID:7854119 | involved in, IEA; IBA
- mazF (endoribonuclease toxin MazF): involved in, IDA PMID:11071896
- glcC (DNA-binding transcriptional dual regulator GlcC): acts upstream of or within, IDA PMID:9880556 | involved in, IEA; IBA
- dcuS (sensor histidine kinase DcuS): acts upstream of or within, IDA PMID:14996819 | involved in, IEA
- yddM (DNA-binding transcriptional regulator YddM): acts upstream of or within, EXP PMID:30137486 | involved in, IBA
- bdcR (putative transcriptional regulator BdcR): involved in, IBA; IEA
- nagC (DNA-binding transcriptional dual regulator NagC): acts upstream of or within, IMP PMID:18067539 | involved in, IEA; IBA
- chpB (endoribonuclease toxin ChpB): involved in, NAS PMID:15901733
- iclR (DNA-binding transcriptional repressor IclR): acts upstream of or within, IMP PMID:7033207 | involved in, IEA
- chpS (ChpS antitoxin of the ChpB-ChpS toxin-antitoxin system): involved in, NAS PMID:15901733; IBA
- yoeB (ribosome-dependent mRNA interferase toxin YoeB): involved in, NAS PMID:16109374
- yhaV (ribosome-dependent mRNA interferase toxin YhaV): involved in, NAS PMID:17706670
- rpoH (RNA polymerase sigma factor RpoH): acts upstream of or within, IMP PMID:15757896 | involved in, IEA
- arcA (DNA-binding transcriptional dual regulator ArcA): acts upstream of or within, IDA PMID:16849788 | involved in, IEA; IBA
- evgA (DNA-binding transcriptional activator EvgA): acts upstream of or within, IMP PMID:19352034 | involved in, IEA
- ptsG (glucose-specific PTS enzyme IIBC component): acts upstream of or within, IDA PMID:11032803 | involved in, IDA PMID:18319344
- arsR (DNA-binding transcriptional repressor ArsR): acts upstream of or within, IDA PMID:8764681 | involved in, IEA; IBA
- caiF (DNA-binding transcriptional activator CaiF): acts upstream of or within, IDA PMID:10564497
- hicB (antitoxin of the HicA-HicB toxin-antitoxin system/ DNA-binding transcriptional repressor HicB): involved in, IDA PMID:28266056; IBA
- yefM (YefM antitoxin of the YoeB-YefM toxin-antitoxin pair and DNA binding transcriptional repressor): involved in, NAS PMID:16109374; IBA
- prlF (antitoxin PrlF): involved in, NAS PMID:17706670
- trpR (DNA-binding transcriptional repressor TrpR): acts upstream of or within, IDA PMID:7012834 | involved in, IEA; IBA
- glaR (DNA-binding transcriptional repressor GlaR): acts upstream of or within, IMP PMID:14731280 | involved in, IEA; IBA
- lgoR (putative DNA-binding transcriptional regulator LgoR): acts upstream of or within, ISS PMID:17088549 | involved in, IEA; IBA
- torR (DNA-binding transcriptional dual regulator TorR): acts upstream of or within, IDA PMID:8083154 | involved in, IEA; IBA
- btsR (DNA-binding transcriptional dual regulator BtsR): acts upstream of or within, IDA PMID:22685278 | involved in, IBA
- aaeR (DNA-binding transcriptional activator AaeR): acts upstream of or within, IMP PMID:15489430 | involved in, IEA; IBA
- pheM (pheST-ihfA operon leader peptide): acts upstream of or within, IMP PMID:3158742
- comR (DNA-binding transcriptional repressor ComR): involved in, IBA; IEA
- pspA (phage shock protein A): involved in, IDA PMID:29906279
- malT (DNA-binding transcriptional activator MalT): involved in, IDA PMID:37582800; IEA
- relB (antitoxin/DNA-binding transcriptional repressor RelB): involved in, NAS PMID:19297318; IEA
- gcvA (DNA-binding transcriptional dual regulator GcvA): acts upstream of or within, IDA PMID:7665470 | involved in, IEA; IBA
- agaR (DNA-binding transcriptional repressor AgaR): acts upstream of or within, IMP PMID:14731281 | involved in, IEA; IBA
- dhaR (DNA-binding transcriptional dual regulator DhaR): acts upstream of or within, IMP PMID:15616579 | involved in, IEA
- mlc (DNA-binding transcriptional repressor Mlc): involved in, IDA PMID:18319344; IEA
- hypT (DNA-binding transcriptional dual regulator HypT): acts upstream of or within, IDA PMID:22223481 | involved in, IEA; IBA
- leuO (DNA-binding transcriptional dual regulator LeuO): acts upstream of or within, IMP PMID:9422614 | involved in, IEA; IBA
- hipB (antitoxin/DNA-binding transcriptional repressor HipB): involved in, IDA PMID:1715862
- tyrR (DNA-binding transcriptional dual regulator TyrR): acts upstream of or within, IDA PMID:1943694 | involved in, IEA
- iscR (DNA-binding transcriptional dual regulator IscR): acts upstream of or within, IDA PMID:11742080; IMP PMID:11742080; IDA PMID:16677314 | involved in, IEA; IBA
- mfd (transcription-repair coupling factor): acts upstream of or within, IDA PMID:8465200 | involved in, IBA; IEA
- mazE (antitoxin of the MazF-MazE toxin-antitoxin system MazE): involved in, IDA PMID:11071896; IBA
- melR (DNA-binding transcriptional dual regulator MelR): acts upstream of or within, IDA PMID:10760178 | involved in, IEA; IBA
- gadE (DNA-binding transcriptional activator GadE): acts upstream of or within, IEP PMID:15489450 | involved in, IDA PMID:20189963; IEA
- lrp (DNA-binding transcriptional dual regulator Lrp): acts upstream of or within, IMP PMID:12374860
- yciT (DNA-binding transcriptional dual regulator YciT): acts upstream of or within, IMP PMID:16451192 | involved in, IEA; IBA
- mqsA (antitoxin of the MqsRA TA system/DNA-binding transcriptional repressor MqsA): acts upstream of or within, IMP PMID:19943910 | involved in, NAS PMID:23172222; IBA
- rnlA (RNase LS, toxin of the RnlAB toxin-antitoxin system): involved in, NAS PMID:20980243
- malY (negative regulator of MalT activity/cystathionine beta-lyase): involved in, IDA PMID:37582800
- rhaS (DNA-binding transcriptional activator RhaS): acts upstream of or within, IMP PMID:8230210 | involved in, IEA; IBA
- hicA (mRNA interferase toxin HicA): involved in, IDA PMID:28266056
- rpoE (RNA polymerase sigma factor RpoE): acts upstream of or within, IDA PMID:9159399 | involved in, IEA; IBA
- nsrR (DNA-binding transcriptional regulator NsrR): acts upstream of or within, IMP PMID:16428390 | involved in, IBA; IEA
- ypdC (putative AraC-type DNA-binding transcriptional regulator YpdC): acts upstream of or within, RCA PMID:23222720 | involved in, IEA; IBA
- hipA (serine/threonine-protein kinase toxin HipA): involved in, IDA PMID:1715862
- narP (DNA-binding transcriptional dual regulator NarP): acts upstream of or within, IMP PMID:9302020 | involved in, IEA; IBA
- fis (DNA-binding transcriptional dual regulator Fis): acts upstream of or within, IDA PMID:17233826 | involved in, IEA
- dicC (putative DNA-binding transcriptional regulator DicC): acts upstream of or within, IGI with dicA PMID:2836697
- hha (hemolysin expression-modulating protein Hha): involved in, NAS PMID:10778755
- galS (DNA-binding transcriptional dual regulator GalS): acts upstream of or within, IDA PMID:7934815 | involved in, IEA; IBA
- mqsR (mRNA interferase toxin MqsR): involved in, NAS PMID:23172222
- soxS (DNA-binding transcriptional dual regulator SoxS): acts upstream of or within, IMP PMID:19376854 | involved in, IEA; IBA
- galR (DNA-binding transcriptional dual regulator GalR): acts upstream of or within, IDA PMID:7934815 | involved in, IEA; IBA
- yafO (ribosome-dependent mRNA interferase toxin YafO): involved in, NAS PMID:19837801
- relE (mRNA interferase toxin RelE): involved in, NAS PMID:19297318
- xylR (DNA-binding transcriptional dual regulator XylR): acts upstream of or within, IDA PMID:9371449 | involved in, IEA; IBA
- fecA (ferric citrate outer membrane transporter): acts upstream of or within, IMP PMID:7729419

Genes annotated directly: involved in, IEA (97):
ada, allR, arcB, argR, atoC, atoS, bglG, birA, crp, csgD, csiE, cspD, cueR, dctR, dicD, dinJ, dpiA, dpiB, fabR, fhlA, fimZ, flhC, flhD, frlR, frmR,
fur, gadX, gcvR, GgaR, glnG, glnL, glrR, hfq, hyfR, ihfA, ihfB, kdgR, lexA, lysR, matP, metJ, mhpR, mngR, mntR, mraZ, nac, nemR, nhaR, norR, nusB,
pdeL, phnF, phoR, plaR, prpR, pspB, putA, rapA, rcdA, rcnR, rcsA, rcsC, rfaH, rsd, rsmB, rtcR, sdiA, seqA, stpA, umuD, xynR, yacG, ybcM, ybfE, ydcR,
ydfT, yebC, yeeN, yeiL, yfaX, yfjR, ygcP, ygeH, ygeV, yhfY, yhjB, yidP, yihL, yiiE, yiiF, yjhI, yjiR, yqeH, yqeI, zntR, zraR, zur

Genes annotated directly: involved in, IEA; IBA (119):
abgR, acrR, adiY, allS, alsR, appY, araC, argP, ascG, baeR, betI, bglJ, bluR, cadC, cbl, cecR, chbR, citR, cpxR, cra, creB, csqR, cynR, cysB, cytR,
deoR, dgoR, dmlR, dsdC, ebgR, envY, eutR, exuR, fadR, feaR, fecI, fliA, fucR, gntR, hcaR, hdfR, hprR, idnR, ilvY, lacI, lldR, lrhA, malI, marA, marR,
mcbR, mlrA, modE, mprA, murR, nikR, nimR, ompR, oxyR, pdhR, perR, pgrR, phoB, phoP, ptrR, punR, purR, qseB, rbsR, rcdB, rclR, rhaR, rob, rpoD, rpoS,
rspR, rstA, rutR, sgcR, slmA, slyA, soxR, srlR, srsR, tdcA, treR, ttdR, uidR, ulaR, uvrY, uxuR, xapR, yafC, yahB, ybeF, ybhD, ycaN, ycjW, ydcI, ydeO,
ydiP, ydjF, yebK, yeeY, yeiE, yfeR, yfhH, yfiE, ygaV, ygbI, yhaJ, yiaU, yidL, yidZ, yieP, yijO, yjjQ, ynfL, yqhC

Genes annotated directly: involved in, IBA (13):
asnC dksA nfeR puuR pyrR rpoN rssB sutR sxy torT ybaQ yiaG ytfH

Complexes and other annotated entities (18):
- ChpBS toxin-antitoxin complex: involved in, NAS PMID:15901733
- YoeB-YefM toxin-antitoxin complex: involved in, NAS PMID:16109374
- PrlF-YhaV toxin-antitoxin complex: involved in, NAS PMID:17706670
- pspAF transcription regulation complex: involved in, IDA PMID:29906279
- mlc-EIIB transcriptional regulator complex: involved in, IDA PMID:18319344
- H-NS-Hha transcription factor complex: involved in, NAS PMID:10778755
- RelBE toxin-antitoxin complex: involved in, NAS PMID:19297318
- HigAB toxin-antitoxin complex: involved in, NAS PMID:27601326
- YafNO toxin-antitoxin complex: involved in, NAS PMID:19837801
- MalT-MalY transcriptional regulator complex: involved in, IDA PMID:37582800
- MazEF toxin-antitoxin complex: involved in, IDA PMID:11071896
- MalT transcriptional activator complex: involved in, IEA
- MqsRA toxin-antitoxin complex: involved in, NAS PMID:23172222
- HipBA toxin-antitoxin complex: involved in, IDA PMID:1715862
- gadE-rcsB DNA-binding transcription factor complex: involved in, IDA PMID:20189963
- matA-rcsB DNA-binding transcription factor complex: involved in, IDA PMID:26635367
- RnlAB toxin-antitoxin complex: involved in, NAS PMID:20980243
- HicAB toxin-antitoxin complex: involved in, IDA PMID:28266056

Further genes annotated to more specific terms (67):
- aidB (isovaleryl-CoA dehydrogenase and DNA-binding transcriptional repressor)
- alaS (alanine--tRNA ligase/DNA-binding transcriptional repressor)
- alpA (DNA-binding transcriptional activator AlpA)
- cdaR (DNA-binding transcriptional activator CdaR)
- cnu (H-NS- and StpA-binding protein)
- cspA (cold shock protein CspA)
- cspC
- cspE
- dcuR (DNA-binding transcriptional activator DcuR)
- decR (DNA-binding transcriptional activator DecR)
- dnaJ (chaperone protein DnaJ)
- dnaK (chaperone protein DnaK)
- envR (DNA-binding transcriptional repressor EnvR)
- fecR (ferric citrate regulator FecR)
- flgM (anti-sigma factor for FliA (sigma(28)))
- fliZ (DNA-binding transcriptional regulator FliZ)
- ftsK (cell division DNA translocase FtsK)
- greA
- greB
- hupA (DNA-binding protein HU-alpha)
- hupB (DNA-binding protein HU-beta)
- ilvL (ilvXGMEDA operon leader peptide)
- insH5 (IS5 transposase and trans-activator)
- iraD (anti-adaptor protein IraD)
- iraM (anti-adaptor protein IraM)
- iraP (anti-adaptor protein IraP)
- lsrR (DNA-binding transcriptional repressor LsrR)
- mgtL (leader peptide MgtL)
- mtlR (transcriptional repressor MtlR)
- nrdR (NrdR transcriptional repressor)
- nusA
- nusG
- ogrK (prophage P2 late control protein OgrK)
- paaX (DNA-binding transcriptional repressor PaaX)
- pepA (aminopeptidase A/I)
- pyrL (pyrBI operon leader peptide)
- quuD (prophage antitermination protein Q homolog QuuD)
- racR (DNA-binding transcriptional regulator RacR)
- rhoL (rho operon leader peptide)
- rnk (nucleoside diphosphate kinase regulator)
- rof
- rplD (50S ribosomal subunit protein L4)
- rpoA (RNA polymerase subunit alpha)
- rpoB (RNA polymerase subunit beta)
- rpoC (RNA polymerase subunit beta')
- rpoZ (RNA polymerase subunit omega)
- rpsD (30S ribosomal subunit protein S4)
- rpsJ (30S ribosomal subunit protein S10)
- rseA (anti-sigma-E factor RseA)
- rseB (anti-sigma factor stabilizing protein RseB)
- rseP (intramembrane zinc metalloprotease RseP)
- sgrR (DNA-binding transcriptional dual regulator SgrR)
- speFL (leader peptide SpeFL)
- srmB (ATP-dependent RNA helicase SrmB)
- sspA (stringent starvation protein A)
- suhB (Nus factor SuhB)
- tdcR (DNA-binding transcriptional activator TdcR)
- thrL (thr operon leader peptide)
- tnaC (tnaAB operon leader peptide)
- torI (prophage CPS-53 recombination directionality factor and response regulator inhibitor)
- yafQ (ribosome-dependent mRNA interferase toxin YafQ)
- ybeY (endoribonuclease YbeY)
- ycgZ (putative two-component system connector protein YcgZ)
- ygiV (DNA-binding transcriptional repressor YgiV)
- yjhU (putative DNA-binding transcriptional regulator YjhU)
- ymfK (putative repressor protein YmfK)
- yqgF (ribonuclease H-like domain-containing nuclease)

GO term: regulation of DNA-templated transcription
Any process that modulates the frequency, rate or extent of cellular DNA-templated transcription.
Identifier: GO:0006355
Synonyms: regulation of cellular transcription, DNA-dependent; regulation of transcription, DNA-dependent; regulation of transcription, DNA-templated
Parent terms: is a regulation of gene expression; is a regulation of RNA biosynthetic process
Regulates: regulates DNA-templated transcription
Child terms with annotated genes: regulation of transcription by RNA polymerase II (1); regulation of DNA-templated transcription elongation (11); negative regulation of DNA-templated transcription (149); positive regulation of DNA-templated transcription (113); carbon catabolite regulation of transcription (1); regulation of DNA-templated transcription initiation (44)
